breast lobular carcinoma
Mus musculus, Rat Genome Database disease ontology annotations

A breast carcinoma that derives from breast lobules (milk glands).

Identifier: DOID:0050938
Synonyms: lobular carcinoma; lobular carcinoma of breast; lobular carcinoma of the breast; lobular carcinomas
Parent terms: is a adenocarcinoma; is a breast carcinoma; is a Ductal, Lobular, and Medullary Neoplasms
Child terms with annotated genes: invasive lobular carcinoma (10)
Evidence codes: EXP inferred from experiment; ISO sequence orthology

Genes annotated directly (7):
- Stat5a (signal transducer and activator of transcription 5A): ISO from CTD PMID:15609129
- Cdh1 (cadherin 1): ISO from ClinVar PMID:15235021; ISO from CTD PMID:17660459
- Ppp1r12b (protein phosphatase 1, regulatory subunit 12B): ISO from CTD PMID:28650484
- Agtr1a (angiotensin II receptor, type 1a): EXP from CTD PMID:8389152
- Agtr2 (angiotensin II receptor, type 2): ISO from CTD PMID:8389152
- Trp53bp2 (transformation related protein 53 binding protein 2): ISO from CTD PMID:28650484
- Myh9 (myosin, heavy polypeptide 9, non-muscle): ISO from CTD PMID:28650484

Further genes annotated to more specific terms (8):
Brca2 Ccnd1 Ccnd2 Cd44 Ctnna1 Ctnnb1 Erbb2 Fasl
